# MutLgamma complex

Organism: Mus musculus
Source: Gene Ontology annotations
Aspect: cellular component
Evidence codes: IEA electronic annotation; ISO sequence orthology

A heterodimer involved in the recognition of base-base and small insertion/deletion mismatches. In S. cerevisiae the complex consists of two subunits, Mlh1 and Mlh3.

Genes annotated directly (2):
- Mlh1 (mutL homolog 1): part of, IEA; ISO
- Mlh3 (mutL homolog 3): part of, ISO

Identifier: GO:0097587
Parent terms: is a mismatch repair complex
